Phenotype: protein/peptide modification: normal
Species: Nakaseomyces glabratus CBS 138
Database: Candida Genome Database phenotype annotations
Description: The covalent modification of a specified protein.

Genes whose perturbation gives this phenotype (1):
- SET4 (Set4p): null, haploid, classical genetics PMID:36108742
